Organism: Mus musculus
Source: Mouse Genome Informatics, Mammalian Phenotype annotations of single-gene genotypes

Genes whose perturbation gives this phenotype (1):
- Gbx1 (gastrulation brain homeobox 1): Gbx1<tm1Mrh>/Gbx1<tm1Mrh> PMID:24010020

Phenotype: increased nerve conduction velocity
increase in the rate at which an electrical impulse travels through a nerve
Identifier: MP:0011994
Parent terms: is a abnormal nerve conduction
